Organism: Mus musculus (genes given as human orthologs)
Source: Harmonizome dataset MPO Gene-Phenotype Associations
Set type: phenotype
Association: gene-phenotype associations from phenotyping studies of knockout mice
Measurement: association by various assays depending on phenotype

Genes (49):
- IRAK2 (interleukin 1 receptor associated kinase 2)
- PTGDR2 (prostaglandin D2 receptor 2)
- GPR21 (G protein-coupled receptor 21)
- DUSP1 (dual specificity phosphatase 1)
- AHR (aryl hydrocarbon receptor)
- NLRP12 (NLR family pyrin domain containing 12)
- MMP9 (matrix metallopeptidase 9)
- ACKR4 (atypical chemokine receptor 4)
- SELENOK (selenoprotein K)
- ZC3H12A (zinc finger CCCH-type containing 12A)
- AIRE (autoimmune regulator)
- IL17RC (interleukin 17 receptor C)
- ACKR1 (atypical chemokine receptor 1 (Duffy blood group))
- CD36 (CD36 molecule (CD36 blood group))
- CAV1 (caveolin 1)
- CPB2 (carboxypeptidase B2)
- MEP1A (meprin A subunit alpha)
- LYN (LYN proto-oncogene, Src family tyrosine kinase)
- CCL13 (C-C motif chemokine ligand 13)
- BCL6 (BCL6 transcription repressor)
- HRH4 (histamine receptor H4)
- ADAM17 (ADAM metallopeptidase domain 17)
- LEPR (leptin receptor)
- CXCL6 (C-X-C motif chemokine ligand 6)
- NLRP3 (NLR family pyrin domain containing 3)
- SPP1 (secreted phosphoprotein 1)
- CD44 (CD44 molecule (IN blood group))
- LBP (lipopolysaccharide binding protein)
- SFTPD (surfactant protein D)
- ING4 (inhibitor of growth family member 4)
- IL13 (interleukin 13)
- MYD88 (MYD88 innate immune signal transduction adaptor)
- MPL (MPL proto-oncogene, thrombopoietin receptor)
- CCR1 (C-C motif chemokine receptor 1)
- CXCR2 (C-X-C motif chemokine receptor 2)
- IFNGR1 (interferon gamma receptor 1)
- ZFPM1 (zinc finger protein, FOG family member 1)
- CTSC (cathepsin C)
- IL10 (interleukin 10)
- CLCA1 (chloride channel accessory 1)
- FOXP3 (forkhead box P3)
- PGLYRP2 (peptidoglycan recognition protein 2)
- PTPN6 (protein tyrosine phosphatase non-receptor type 6)
- TLR2 (toll like receptor 2)
- IL10RA (interleukin 10 receptor subunit alpha)
- FYN (FYN proto-oncogene, Src family tyrosine kinase)
- PILRB (paired immunoglobin like type 2 receptor beta)
- TNF (tumor necrosis factor)
- ENPP2 (ectonucleotide pyrophosphatase/phosphodiesterase 2)

Set: abnormal chemokine level
deviation from the normal levels of any of the class of pro-inflammatory cytokines that attract and activate leukocytes (Mammalian Phenotype Ontology, MP_0008721)
Link: http://www.informatics.jax.org/searches/Phat.cgi?id=MP:0008721
